# RNA polymerase core enzyme binding

Organism: Rattus norvegicus
Source: Gene Ontology annotations
Aspect: molecular function
Evidence codes: IEA electronic annotation; ISO sequence orthology

Binding to an RNA polymerase core enzyme, containing a specific subunit composition defined as the core enzyme.

Genes annotated directly (2):
- Rpap2 (RNA polymerase II associated protein 2): enables, IEA
- Scaf8 (SR-related CTD-associated factor 8): enables, ISO

Further genes annotated to more specific terms (88):
Ago1 Ago2 Ahr Ar Brd4 Ccar2 Cdc73 Crebbp Ctdp1 Ctr9 Dhx9 Drap1 Edf1 Elof1 Elp2 ENSRNOG00000068353 Erbb2 Ercc1 Ercc4 Ercc5 Esr1 Esrrb Fbl Foxf2 Gpn1
Gtf2a1 Gtf2a2 Gtf2b Gtf2e2 Gtf2f1 Hnrnpu Leo1 LOC134483117 LOC134483124 LOC134483125 LOC134483147 LOC134483148 LOC134483149 LOC134483161 LOC134483171 LOC134483182 LOC134483184 LOC134483213 LOC134483217 LOC134483230 LOC134483254 LOC134483256 LOC134483257 LOC134483481 LOC134483489
LOC134483490 LOC134483577 LOC134483586 LOC134483598 LOC134483601 Maf1 Ncoa3 Nolc1 Nop58 Paf1 Pcf11 Pcif1 Polr2m Recql5 Rprd1a Rprd1b Rprd2 Rtf1 Rtraf Ruvbl1 Ruvbl2 Scaf1 Scaf4 Smyd2 Smyd3
Supt4h1 Taf1 Taf7 Tbp Tcf4 Tp53 Uri1 Uvssa Wac Wdr43 Whr1 Zfp326 Znhit6

Identifier: GO:0043175
Parent terms: is a RNA polymerase binding
Child terms with annotated genes: RNA polymerase II complex binding (87); RNA polymerase III core binding (1); RNA polymerase I core binding (1)
